regulation of SREBP signaling pathway
Canis lupus familiaris, Gene Ontology annotations

Any process that modulates the frequency, rate or extent of the SREBP signaling pathway.

Identifier: GO:2000638
Synonyms: regulation of SREBP-mediated signaling pathway; regulation of SREBP-mediated signalling pathway
Parent terms: is a regulation of cellular response to stress; is a regulation of intracellular signal transduction
Regulates: regulates SREBP signaling pathway
Child terms with annotated genes: negative regulation of SREBP signaling pathway (2); positive regulation of SREBP signaling pathway (4)
Aspect: biological process
Evidence codes: IEA electronic annotation

Genes annotated directly (1):
- AMFR (autocrine motility factor receptor): involved in, IEA

Further genes annotated to more specific terms (6):
- INSIG2 (insulin induced gene 2)
- INSIG1 (insulin induced gene 1)
- PAQR3 (progestin and adipoQ receptor family member 3)
- LOC102153143 (SREBP regulating gene protein)
- ZBTB7B (zinc finger and BTB domain containing 7B)
- LOC119869843 (SREBP regulating gene protein)
